# regulation of linear element maturation

Organism: Schizosaccharomyces pombe
Source: Gene Ontology annotations
Aspect: biological process
Evidence codes: IMP mutant phenotype

Any process that modulates the rate, frequency or extent of linear element maturation.

Genes annotated directly (1):
- cdc2 (cyclin-dependent protein kinase Cdk1/Cdc2): involved in, IMP PMID:30640914

Identifier: GO:0062123
Parent terms: is a regulation of chromosome organization; is a regulation of linear element assembly
Regulates: regulates linear element maturation
